GO term: positive regulation of ubiquitin-dependent endocytosis
Species: Canis lupus familiaris
Database: Gene Ontology annotations
Description: Any process that activates or increases the frequency, rate or extent of ubiquitin-dependent endocytosis.
Identifier: GO:2000397
Synonyms: positive regulation of ubiquitin-mediated endocytosis
Parent terms: is a positive regulation of endocytosis; is a positive regulation of protein transport; is a regulation of ubiquitin-dependent endocytosis
Regulates: positively regulates ubiquitin-dependent endocytosis
Aspect: biological process
Evidence codes: IEA electronic annotation

Genes annotated directly (1):
- VPS28 (VPS28 subunit of ESCRT-I): involved in, IEA
